K48-linked deubiquitinase activity
Xenopus tropicalis, Gene Ontology annotations

Hydrolysis of a ubiquitin unit from a ubiquitinated protein linked via the Lys48 residue of ubiquitin.

Identifier: GO:1990380
Synonyms: K48-specific deubiquitinase activity; K48-specific deubiquitinating activity; Lys48-specific deubiquitinase activity
Parent terms: is a deubiquitinase activity
Aspect: molecular function
Evidence codes: IBA biological aspect of ancestor; IEA electronic annotation

Genes annotated directly: enables, IEA; IBA (5):
- mindy1 (MINDY lysine 48 deubiquitinase 1)
- mindy2 (to MINDY lysine 48 deubiquitinase 2)
- mindy3 (MINDY lysine 48 deubiquitinase 3)
- mindy4 (MINDY lysine 48 deubiquitinase 4)
- mindy4b (to MINDY family member 4)
